Organism: Rattus norvegicus
Source: Gene Ontology annotations
Aspect: biological process
Evidence codes: ISO sequence orthology

Shown not to apply (1):
- Thnsl2 (threonine synthase-like 2): acts upstream of or within, ISO

GO term: L-threonine biosynthetic process
The chemical reactions and pathways resulting in the formation of L-threonine (2-amino-3-hydroxybutyric acid), a polar, uncharged, essential amino acid found in peptide linkage in proteins.
Identifier: GO:0009088
Synonyms: threonine anabolism; threonine biosynthesis; threonine formation; threonine synthesis
Parent terms: is a L-threonine metabolic process; is a aspartate family amino acid biosynthetic process
